familial hemophagocytic lymphohistiocytosis 4
Rattus norvegicus, Alliance of Genome Resources disease annotations

A hemophagocytic lymphohistiocytosis that has material basis in an autosomal recessive mutation of the STX11 gene on chromosome 6q24.2.

Identifier: DOID:0110924
Synonyms: FHL4; HLH4; HPLH4; STX11-RELATED CONDITION
Parent terms: is a autosomal recessive disease; is a Familial Hemophagocytic Lymphohistiocytoses
Evidence codes: IEA electronic annotation

Associated genes (1):
- Stx11 (syntaxin 11): implicated via orthology, IEA based on STX11 (Hsa), Stx11 (Mmu)
